Organism: Macaca mulatta
Source: Gene Ontology annotations
Aspect: biological process
Evidence codes: IBA biological aspect of ancestor; IEA electronic annotation

Genes annotated directly (4):
- EXOSC9 (exosome component 9): involved in, IEA; IBA
- EXOSC10 (exosome component 10): involved in, IEA
- EXOSC4 (exosome component 4): involved in, IBA; IEA
- XRN1 (5'-3' exoribonuclease 1): involved in, IEA

Genes annotated directly: involved in, IBA (5):
- EXOSC5 (exosome component 5)
- EXOSC7 (exosome component 7)
- EXOSC8 (exosome component 8)
- HNRNPM (heterogeneous nuclear ribonucleoprotein M)
- MYEF2 (myelin expression factor 2)

Further genes annotated to more specific terms (6):
- ERH (ERH mRNA splicing and mitosis factor)
- ZCCHC7 (zinc finger CCHC-type containing 7)
- MAGOHB (mago homolog B, exon junction complex subunit)
- DIS3 (DIS3 homolog, exosome endoribonuclease and 3'-5' exoribonuclease)
- SWT1 (SWT1 RNA endoribonuclease homolog)
- MAGOH (mago homolog, exon junction complex subunit)

GO term: nuclear mRNA surveillance
A process that identifies and degrades defective or aberrant mRNAs within the nucleus.
Identifier: GO:0071028
Synonyms: nuclear aberrant mRNA catabolic process; nuclear mRNA quality control
Parent terms: is a nuclear-transcribed mRNA catabolic process; is a nuclear RNA surveillance
Child terms with annotated genes: nuclear mRNA surveillance of meiosis-specific transcripts (1); nuclear mRNA surveillance of spliceosomal pre-mRNA splicing (2); nuclear mRNA surveillance of mRNA 3'-end processing (2); nuclear mRNA surveillance of mRNP export (1)
